GW819776X
Homo sapiens, Probes & Drugs

Targets (9):
- FER (FER tyrosine kinase): inhibitor; biochemical pActivity 5.93
- TNK2 (tyrosine kinase non receptor 2): inhibitor; biochemical pActivity 5.98
- CDC42 (cell division cycle 42): inhibitor; biochemical pActivity 5.78
- HSP90B1 (heat shock protein 90 beta family member 1): inhibitor; biochemical pActivity 7.0
- ERCC2 (ERCC excision repair 2, TFIIH core complex helicase subunit): inhibitor; biochemical pActivity 6.05
- CDK7 (cyclin dependent kinase 7): inhibitor; biochemical pActivity 5.76
- GSK3B (glycogen synthase kinase 3 beta): biochemical pActivity 7.3
- GAK (cyclin G associated kinase): inhibitor; biochemical pActivity 5.85
- CDK2 (cyclin dependent kinase 2): biochemical pActivity 6.72
